GO term: 4-hydroxy-3-methoxy-5-polyprenylbenzoate decarboxylase activity
Species: Arabidopsis thaliana
Database: Gene Ontology annotations
Description: Catalysis of the reaction: a 4-hydroxy-3-methoxy-5-(all-trans-polyprenyl)benzoate + H+ = a 2-methoxy-6-(all-trans-polyprenyl)phenol + CO2.
Identifier: GO:0120539
Parent terms: is a carboxy-lyase activity
Aspect: molecular function
Evidence codes: IBA biological aspect of ancestor; IEA electronic annotation

Genes annotated directly (1):
- AT2G03690 (coenzyme Q biosynthesis Coq4 family protein / ubiquinone biosynthesis Coq4 family protein): enables, IEA; IBA
